Organism: Mus musculus
Source: miEAA, NPInter mature

microRNAs (2):
- mmu-miR-182-5p
- mmu-miR-96-5p

microRNA set: Slc23a2
